Gene set: Medullary carcinoma
Species: Homo sapiens
Database: Enrichr library DisGeNET
Set type: genes associated with a disease
Resource: https://www.disgenet.org

Genes (48):
AQP3, AQP4, BCL2, BRAF, BRCA1, CALB2, CALCA, CCDC6, CDX2, EGF, ERBB2, ERBIN, ESR1, F9, GRP, HPGD, HSP90AA1, ICAM1, LMNA, MDM2, MIB1, MLH1, MMP3, MSH2, MT-CO2,
NKX2-1, NRG1, OTUD4, PCNA, PLAUR, PTCH1, PTGS1, PTGS2, PTPN6, RET, SCGB3A1, SEC14L2, SMARCB1, SST, TAS2R38, TG, TMPO, TNF, TNFSF10, TP53, TPO, TWIST1, WNT1
